Organism: Homo sapiens
Source: DisGeNET, all sources
Class: Disease or Syndrome

Score 0.3 or more (2):
PAH, QDPR

Score below 0.1, mostly text-mined (40):
CACNA1A, DMD, PTS, ALB, APP, ASS1, ATR, CAT, CRK, MAPK14, NQO1, FN1, GPX3, GRM5, HBB, MAOB, MBP, OXCT1, PAM, POLG, MAPK1, SLC22A5, SOD1, SPR, TH,
TTR, BEST1, AIMP2, SLC7A5, GRAP2, AHSA1, RNF19A, MMACHC, POLDIP2, LRIT1, LAT, SLC38A7, PELI1, SHCBP1, PRDM6

Disease: Classical phenylketonuria
UMLS: C0751434
